microRNA set: WDFY3
Species: Homo sapiens
Database: miEAA, NPInter mature

microRNAs (48):
hsa-miR-101-3p, hsa-miR-103b, hsa-miR-10b-3p, hsa-miR-1179, hsa-miR-1208, hsa-miR-1272, hsa-miR-1283, hsa-miR-144-3p, hsa-miR-148b-3p, hsa-miR-195-3p, hsa-miR-216a-3p, hsa-miR-224-3p, hsa-miR-2276-3p, hsa-miR-26b-3p, hsa-miR-29b-2-5p, hsa-miR-3121-3p, hsa-miR-3165, hsa-miR-3182, hsa-miR-32-3p, hsa-miR-320a-3p, hsa-miR-320b, hsa-miR-320c, hsa-miR-320d, hsa-miR-367-3p, hsa-miR-376a-3p,
hsa-miR-376b-3p, hsa-miR-376c-3p, hsa-miR-4277, hsa-miR-432-3p, hsa-miR-4328, hsa-miR-448, hsa-miR-452-3p, hsa-miR-490-3p, hsa-miR-495-3p, hsa-miR-520d-3p, hsa-miR-522-3p, hsa-miR-524-3p, hsa-miR-544a, hsa-miR-548d-3p, hsa-miR-548p, hsa-miR-552-3p, hsa-miR-575, hsa-miR-590-3p, hsa-miR-647, hsa-miR-664a-3p, hsa-miR-7-1-3p, hsa-miR-7-2-3p, hsa-miR-888-3p
